# poliomyelitis

Organism: Homo sapiens
Source: Harmonizome dataset DISEASES Text-mining Gene-Disease Association Evidence Scores
Set type: disease
Association: gene-disease associations from automated text-mining of biomedical literature
Measurement: association by text-mining

A viral infectious disease that results_in destruction located_in motor neurons, has_material_basis_in Human poliovirus 1, has_material_basis_in Human poliovirus 2, or has_material_basis_in Human poliovirus 3, which are transmitted_by ingestion of food or water contaminated with feces, or transmitted_by direct contact with the oral secretions. The infection has_symptom fever, has_symptom sore throat, has_symptom headache, has_symptom vomiting, has_symptom fatigue, has_symptom neck stiffness, has_symptom muscle spasms, and has_symptom acute flaccid paralysis. (Human Disease Ontology, DOID_4953)

Genes (118):
PVR, DPT, KHSRP, ARHGEF1, MTNAP1, SEPTIN7P2, KLHDC10, ACBD3, WDFY2, PI4KB, CD79A, MLXIPL, SLC50A1, MARCKSL1, NTSR1, APOLD1, CWC15, PRAMEF9, ALS2, TUBE1, GRIP1, GYG1, PCBP1, HAUS3, BTK,
CS, PCBP2, ETHE1, ERVW-1, STPG1, AMIGO2, FMN2, XYLT1, PAM, DDX20, BPIFA1, HEXA, IGF1, GUK1, WAPL, ST6GALNAC1, BEAN1, METTL13, TES, SH2D3C, MYL3, ASPSCR1, TMC6, CD4, LIG3,
DEDD, POMC, PRDM2, STYK1, C4A, MX2, PTPRN2, VCP, AMPD1, ACOT7, ECI1, SYP, LIFR, MAVS, BLK, GFER, SETX, GYPA, LST1, GET4, IFIH1, FLNA, CD19, NHLRC1, FCGR3A,
MAP1B, RNASEH2A, CHL1, KLK6, WIPF2, IGFBP1, RER1, MAP3K5, GSS, EFS, RTN4R, BCS1L, SLC4A1, AGL, GYPC, FBXO17, CHRFAM7A, CHAT, IL1B, NCOA1, CYP21A2, CTSD, MRAP, CST7, FBN2,
OR10K2, HPX, DPF2, LY96, FCGR2A, GSN, MLN, TARDBP, IGFBP2, CAMP, HLA-A, TLR7, TLR3, HP, HPR, IGFBP3, PTPN11, IFNB1
